GO Biological Process 2018
Organism: Caenorhabditis elegans
Source: WormEnrichr
Each entry lists genes annotated to a Gene Ontology biological process.

apd-3, memb-1, memb-2, vps-13D, vti-1, vps-41, vps-15 (protein targeting to vacuole (GO:0006623))
apc-17, gfi-3, such-1, apc-1, apc-10, emb-30 (protein K11-linked ubiquitination (GO:0070979))
msh-2, snrp-40.1, snrp-40.2, gen-1, xpg-1, rad-51, ercc-1, rad-50 (mitotic recombination (GO:0006312))
dyci-1, arl-8, copg-1, sad-1, syd-1, syd-2 (transport along microtubule (GO:0010970))
Y54E10BR.2, Y47G6A.18, nsf-1, T03F1.12, phaf-1 (Golgi to plasma membrane protein transport (GO:0043001))
mars-1, vars-1, C39B5.6, yars-2, glp-4, tars-1 (tRNA aminoacylation (GO:0043039))
nra-1, cpna-3, cpna-5, cpna-4, gem-4 (cellular response to calcium ion (GO:0071277))
npp-15, npp-5, npp-8, C27F2.10, rae-1, npp-10 (transcription-dependent tethering of RNA polymerase II gene DNA at nuclear periphery (GO:0000972))
amt-1, amt-4, amt-2, amt-3, rhr-2, rhr-1 (ammonium transmembrane transport (GO:0072488))
dlk-1, mak-2, ZC190.4, rpm-1, meic-1, sut-2, pmk-3 (regulation of mRNA stability (GO:0043488))
C01A2.4, Y74C10AL.2, did-2, bec-1, vps-15, C30B5.2, vps-2, vps-24 (late endosome to vacuole transport (GO:0045324))
sqd-1, tdp-1, msi-1, hrpa-2, rsp-8, sym-2, R05D3.8, rsp-1 (regulation of RNA metabolic process (GO:0051252))
unc-55, nhr-85, pck-1, pck-2, pck-3, C25G4.2, jun-1, sex-1 (response to lipid (GO:0033993))
parg-2, rps-3, ubr-5, parg-1, eya-1 (regulation of DNA repair (GO:0006282))
eat-4, vglu-2, vglu-3, unc-47, cat-1 (neurotransmitter loading into synaptic vesicle (GO:0098700))
tdc-1, cho-1, cha-1, tbh-1, dagl-2 (neurotransmitter biosynthetic process (GO:0042136))
tsen-54, arch-1, clpf-1, tsen-34, tsen-2 (tRNA splicing, via endonucleolytic cleavage and ligation (GO:0006388))
T23D8.3, xpo-1, ran-1, rrsr-1, eif-6, znf-593, abce-1, ZK1127.4 (ribosomal subunit export from nucleus (GO:0000054))
erfa-3, mrpl-58, erfa-1, mtrf-1L, abce-1 (translational termination (GO:0006415))
nuaf-3, ndus-8, ndub-3, F56B3.11, nduf-7, nuaf-1, nuaf-7 (NADH dehydrogenase complex assembly (GO:0010257))
mai-2, mai-1, dao-3, Y106G6E.4, mthf-1 (tetrahydrofolate interconversion (GO:0035999))
atg-7, lgg-2, nprl-2, atg-5, bec-1, lgg-1 (cellular response to nitrogen starvation (GO:0006995))
catp-1, catp-3, catp-2, eat-6, catp-4 (ATP hydrolysis coupled proton transport (GO:0015991))
cyl-1, cic-1, ccnk-1, cit-1.2, cit-1.1, cyh-1, sig-7 (regulation of phosphorylation of RNA polymerase II C-terminal domain (GO:1901407))
nse-1, ubc-13, msh-2, pcn-1, uev-1, polk-1 (postreplication repair (GO:0006301))
Y71H2AM.12, unc-73, tppp-1, mig-2, unc-60 (positive regulation of protein polymerization (GO:0032273))
Y48E1B.3, ggtb-1, M57.2, fnta-1, fntb-1 (protein prenylation (GO:0018342))
T09F3.5, rnh-1.1, crn-1, rnh-2, rnh-1.0, K12D12.5, rnh-1.3 (DNA replication, removal of RNA primer (GO:0043137))
phb-2, rict-1, phb-1, lem-4, mig-2 (regulation of phosphorylation (GO:0042325))
tftc-1, tlf-1, tbp-1, rpc-25, vep-1, M106.7 (transcription initiation from RNA polymerase III promoter (GO:0006384))
snfc-5, ssl-1, zhit-1, vps-72, pbrm-1 (ATP-dependent chromatin remodeling (GO:0043044))
H35B03.2, pqn-68, popl-1, yars-2, popl-7 (tRNA metabolic process (GO:0006399))
T24H7.2, skr-7, rpm-1, T14G8.3, skr-1, rbx-1, ced-9 (negative regulation of intrinsic apoptotic signaling pathway (GO:2001243))
miro-1, samp-1, nud-2, lmn-1, lis-1, copg-1, unc-84, trak-1 (organelle transport along microtubule (GO:0072384))
hxk-3, pck-1, pck-2, pck-3, hxk-2, hxk-1 (cellular glucose homeostasis (GO:0001678))
mai-2, mai-1, dao-3, C25G4.2, Y106G6E.4, mthf-1, dhfr-1 (tetrahydrofolate metabolic process (GO:0046653))
cki-1, psme-3, evl-18, cdk-4, lin-35, cyd-1 (regulation of G1/S transition of mitotic cell cycle (GO:2000045))
pole-1, pcn-1, pola-1, K07C5.3, pold-2, lig-1 (DNA strand elongation involved in DNA replication (GO:0006271))
gna-2, pgm-3, C36A4.4, ogt-1, gna-1, gfat-2, T03F6.3, gfat-1 (UDP-N-acetylglucosamine metabolic process (GO:0006047))
pus-1, Y48C3A.20, B0024.11, tag-124, nola-3, Y48A6B.3, dkc-1, Y73B6BL.29 (pseudouridine synthesis (GO:0001522))
